Transcription factor: COP1 (COP1 E3 ubiquitin ligase)
Organism: Homo sapiens
Source: TFLink, small- and large-scale evidence

Targets (4):
CARD16, COP1, MMP1, PLAU
